ZNF550 (zinc finger protein 550)
Homo sapiens, ChEA3 tissue library, adipose

Content: genes co-expressed with the factor in samples of this tissue

Co-expressed genes (300):
LRRC7, PPP1R2, AC016582.2, MS4A15, PRSS51, RP11-382B18.5, ACSM4, RNASE7, AC004381.8, RP11-369J21.13, UBXN8, RP11-303G3.6, RP11-119J18.1, CEP164P1, VPS11, YTHDF3, INHCAP, ANTXRLP1, PFN1P4, SIGLEC22P, RP11-392E22.5, RP11-508N22.9, ZNF705A, HCG22, CTD-2313N18.7,
CYP4A26P, CEACAM20, RP11-402G3.5, FAM25A, RP11-84A14.6, RP11-23J9.7, PPP1R2P1, AGAP13P, RP11-403I13.4, UGT2B17, DEFB109B, SPINK7, CPLX3, GLUD1P6, ACMSD, C3orf85, RP11-343C2.7, GPR79P, ALPI, HSFY2, GRM5, MIPEPP3, SPDYE18, RP11-403P17.5, NBPF5P,
RP11-77K12.5, IFITM4P, BP-2171C21.2, SLC39A12, TRGV1, RP3-465N24.5, CLCA4, CTD-2285G11.1, GLUD1P2, RP11-403I13.9, CALML3, CTC-295J13.3, AC144568.4, RP11-433C9.3, PFN1P3, FAM238A, DPPA2P4, MRPL35P3, PGBD4P3, AF001550.9, CD99P1, RP11-213G2.1, KRTAP5-2, LGALS9DP, ENPP7P4,
RP11-848G14.2, CLVS2, RP11-404P21.9, CTD-2666L21.1, FAM3D, RPS21P4, RP11-123K3.4, PFN1P6, DEFB109A, PARP4P3, UBE2L2, DUXAP8, RP11-15B24.3, CYP4A27P, RP11-672F9.1, RFPL1, FAM187B2P, SCAMP1, RP11-248C1.3, RP11-586K12.13, BRINP3, ANKRD18CP, CTD-2207L17.1, RP11-885B4.2, TDH,
HNRNPA1P7, RP13-210D15.4, RP4-614O4.11, TPTE2P5, RP11-613H2.1, XX-FW81066F1.2, SERTM2, CTD-2547E10.6, ZCCHC12, ENPP7P1, RP11-157L3.6, CFAP47, RPL7P42, RP11-6B6.3, KCNK4, CCDC196, APOA4, CDH9, NUP210P3, SI, AC005779.2, OR52H2P, RP11-407P15.1, RP11-193F5.4, MGAM2,
ENPP7P3, DASS-23B5.1, RP11-506K19.1, ANKRD62P1, AC009120.3, RP1-37E16.12, AC007272.3, CR848007.2, ARSLP1, PTMAP4, AF011889.5, RP11-343C2.9, MRPL42P4, SPTLC1P1, RP11-23J9.6, AC000095.12, DDN, SRP54-AS1, ERLEC1P1, FSTL5, CHRM1, LINC00674, XXBAC-BPG181B23.6, RP11-474N8.9, LA16C-60H5.7,
ZNF705EP, DEFB109D, AP005242.1, RAB40AL, OR6F1, RP11-113C12.4, RP11-454P7.3, LY6D, CTXN2, UBE2Q2P6, CSPG4P5, LILRA4, PDE4DIPP4, UPK1A, ACSM5P1, KRT18P12, RPL23AP64, AC073464.7, SMIM2, RP3-391O22.3, RP11-402G3.3, FAM25BP, LCT, RP5-937E21.8, RP11-605P22.1,
OR8T1P, BMS1P4, AC025263.3, RPS10P14, TMEM238L, RNY4P13, COX7BP2, PTCHD3P1, ANOS2P, RP11-295P9.13, RPSAP41, TRGV3, SERPINA15P, AC092835.2, RP11-1223D19.2, RFPL2, TRIM31, CH17-270A2.2, KIZ, RP11-741G21.1, SMURF2P1, FAM91A3P, AC007875.2, RP11-119D9.4, GPR61,
RP11-795F19.5, GIMD1, EEF1DP2, BMS1P7, MRPS31P4, RP11-64D22.5, CIMIP6, CTD-2104P17.1, ZP3RP, RP11-553K23.2, DEFB131A, RP13-210D15.9, RP11-55J15.2, CATSPERZ, PTP4A1P6, HMGN2P38, SMIM10L2A, STRIP1, CA7, RP11-453E17.3, ALPP, CYP4F25P, NUS1P2, RP11-182J1.14, ZNF57,
KCNJ4, RP11-330M2.4, RP11-204M4.2, NDP, HMGN2P27, PPIEL, RP11-1223D19.1, GLYCAM1, AC129778.2, FAM91A1, GLUD1P3, RP11-815J4.6, CCDC192, AC007228.8, RP11-1221G12.2, TRIM26BP, AKR1C8, RP11-307N16.6, AC055876.1, RP11-697N18.3, WASHC2FP, RP11-157F24.1, LDC1P, GCSHP3, DEFA6,
TRGV2, RPL23AP1, OR3A3, CDX1, ZFP90, GUCY2C, RP11-848P1.9, OR2A4, CTNNA2, ST3GAL1P1, UGT2B7, RNASE3, RP11-403F21.4, RP11-392E22.9, CKS1BP7, RP11-74C1.2, CCDC175, MICE, RP11-763B22.3, PCBP2, RPL13P6, RP11-50E11.2, MBL3P, HMGB3P20, RP11-111F5.5,
H3P4, CCDC150P1, AC007389.1, RSU1P2, RP11-43F13.1, AP002884.2, CCL27, RP11-58C22.1, RP3-511B24.5, ENPP7P2, RP4-533D7.3, RP11-727A23.1, RP11-262H14.11, RP11-145E5.5, RP11-505K9.4, AC010547.9, MT1X, RP11-425L10.1, OR2A1, RP11-496I2.5, GJA9, RP11-401E9.3, SLC17A6, RPL23AP34, LYPD8
